Gene list: MP:0000292 distended pericardium
Species: Mus musculus
Database: Enrichr library MGI Mammalian Phenotype 2017
Set type: genes associated with a phenotype

Genes (51):
Adam10, Ankrd17, Aph1a, Cdh2, Cflar, Ctbp2, Cyp26a1, Disp1, Efnb2, Elp1, F2, F2r, F3, Fn1, Foxo1, Gtf2i, Gtf2ird1, Hand2, Ift88, Jag1, Jarid2, Kif3a, Kif3b, Lmo2, Map2k5,
Mapk7, Mecom, Mib1, Ncstn, Nf1, Myc, Notch1, Nr6a1, Paxip1, Pip5k1c, Pofut1, Ppp3r1, Ptprj, Raf1, Rasa1, Slc8a1, Smad1, Smn1, Smo, Sos1, T, Tal1, Tbx4, Tmod1, Ubp1,
Wnk1
